Organism: Canis lupus familiaris
Source: Gene Ontology annotations
Aspect: biological process
Evidence codes: IBA biological aspect of ancestor; IEA electronic annotation

Genes annotated directly (1):
- ARHGEF16 (Rho guanine nucleotide exchange factor 16): involved in, IBA; IEA

Genes annotated directly: involved in, IEA (7):
- ABCA1 (ATP binding cassette subfamily A member 1)
- ABL1 (ABL proto-oncogene 1, non-receptor tyrosine kinase)
- APOA1 (apolipoprotein A1)
- APOE (apolipoprotein E)
- CCR7 (C-C motif chemokine receptor 7)
- RIT2 (Ras like without CAAX 2)
- TAX1BP3 (Tax1 binding protein 3)

GO term: regulation of Cdc42 protein signal transduction
Any process that modulates the frequency, rate or extent of Cdc42 protein signal transduction.
Identifier: GO:0032489
Parent terms: is a regulation of Rho protein signal transduction
Regulates: regulates Cdc42 protein signal transduction
